Organism: Homo sapiens
Source: HumanCyc, ConsensusPathDB

Genes (10):
ALG1, ALG13, ALG3, ALG5, ALG6, ALG8, DPAGT1, DPM1, DPM2, DPM3

Pathway: dolichyl-diphosphooligosaccharide biosynthesis
